microRNA set: Mdh1
Species: Mus musculus
Database: miEAA, miRTarBase mature

microRNAs (1):
mmu-miR-24-3p
